Poly [ADP-ribose] polymerase 2 (PARP2)
Therapeutic Target Database, clinical trial target

Gene: PARP2
Synonyms: pADPRT-2; hPARP-2; Protein poly-ADP-ribosyltransferase PARP2; Poly[ADP-ribose] synthase 2; PARP-2; NAD(+) ADP-ribosyltransferase 2; DNA ADP-ribosyltransferase PARP2; ARTD2; ADPRTL2; ADPRT2; ADPRT-2; ADP-ribosyltransferase diphtheria toxin-like 2
Class: Glycosyltransferases
EC number: EC 2.4.2.30
Function: Mainly mediates glutamate and aspartate ADP-ribosylation of target proteins: the ADP-D-ribosyl group of NAD(+) is transferred to the acceptor carboxyl group of glutamate and aspartate residues and further ADP-ribosyl groups are transferred to the 2'-position of the terminal adenosine moiety, building up a polymer with an average chain length of 20-30 units. ADP-ribosylation follows DNA damage and appears as an obligatory step in a detection/signaling pathway leading to the reparation of DNA strand breaks. Also mediates serine ADP-ribosylation of target proteins following interaction with HPF1; HPF1 conferring serine specificity. In addition to proteins, also able to ADP-ribosylate DNA: preferentially acts on 5'-terminal phosphates at DNA strand breaks termini in nicked duplex. Poly-ADP-ribosyltransferase that mediates poly-ADP-ribosylation of proteins and plays a key role in DNA repair.

Drugs by highest clinical status
Phase 2: PMID27841036-Compound-37 (inhibitor); Stenoparib
Phase 1/2: AMXI 5001
Patented: Dihydrodiazepinocarbazolone derivative 1 (inhibitor); Tetra-cyclic pyridophthalazinone derivative 1 (inhibitor); 3-phenyl isoquinolin-1(2H) derivative 1 (inhibitor)
